mitochondrial ATP-gated potassium channel complex
Homo sapiens, Gene Ontology annotations

A protein-containing complex that is capable of the ATP-dependent diffusion of a potassium ion across the mitochondrial inner membrane.

Identifier: GO:0062157
Parent terms: is a potassium channel complex
Aspect: cellular component
Evidence codes: IDA direct assay; IEA electronic annotation; IPI physical interaction

Genes annotated directly (2):
- ABCB8 (ATP binding cassette subfamily B member 8): part of, IDA PMID:31435016; IPI PMID:31435016; IEA
- CCDC51 (coiled-coil domain containing 51): part of, IDA PMID:31435016; IPI PMID:31435016; IEA
